# Suppressor of cytokine signalling

Organism: Homo sapiens
Source: Harmonizome dataset InterPro Predicted Protein Domain Annotations
Set type: protein domain
Association: protein-protein domain associations by sequence similarity to domain signatures
Measurement: association by computational motif search

Genes (8):
CISH SOCS1 SOCS2 SOCS3 SOCS4 SOCS5 SOCS6 SOCS7

Link: https://www.ebi.ac.uk/interpro/entry/IPR028413
